Disease: sclerosteosis 1
Species: Mus musculus
Database: Rat Genome Database disease ontology annotations
Description: A sclerosteosis that has material basis in homozygous mutation in the SOST gene on chromosome 17q21.
Identifier: DOID:0060756
Synonyms: SOST1
Parent terms: is a sclerosteosis; is a SOST-related sclerosing bone dysplasia
Evidence codes: IAGP association of genotype and phenotype; ISO sequence orthology

Genes annotated directly (1):
- Sost (sclerostin): IAGP from MouseDO; ISO from OMIM; ISO from ClinVar PMID:11179006
